cardia
Homo sapiens, Enrichr library Tissue Protein Expression from ProteomicsDB

Set type: proteins with high abundance in a cell line or tissue by mass spectrometry
Resource: https://www.proteomicsdb.org/

Genes (301):
ACTR8, ADAMTS12, ADAMTS7, ADGRB3, ADGRG3, ADGRV1, AKR1C1, ALMS1, ANKS1A, ANO4, ANXA10, ARAP3, ARHGAP11A, ARHGAP29, ARHGAP44, ASB1, ASIC2, ATP1A4, ATP4A, ATP4B, ATR, ATXN7L2, BCAS1, BMAL1, BTBD16,
BTBD8, C10orf90, C1QL1, C1QTNF12, C1QTNF3, CA8, CA9, CACNG3, CAMK2N1, CAPN11, CAPRIN2, CARD11, CARD9, CARTPT, CBLB, CBLIF, CCDC102B, CCDC159, CCDC172, CCDC66, CCNE1, CD101, CD164L2, CDK3, CDON,
CFAP77, CGRRF1, CHAF1A, CHD5, CHD6, CLDN18, CLRN2, CNKSR3, COL24A1, COL4A6, COL5A3, CPA1, CPB1, CPLX3, CPNE9, CST8, CTF1, CTIF, CTNNA3, CTSE, CUEDC1, CUL7, CWC22, DDIT4, DEFA1,
DENND5A, DERL3, DISC1, DNAH11, DNAH6, DNAJB5, DOLPP1, DUOX2, DUSP1, DUSP10, E2F8, ECRG4, EFCAB7, EFHB, EID2, EIF4E3, EPOP, ETV4, EXO1, F2RL3, FAM13A, FAM161A, FAM182A, FBXL13, FBXL21P,
FOXM1, FRMD3, GADD45GIP1, GBA2, GKN1, GKN2, GNA12, GON4L, GOT1L1, GPC3, GPRASP1, GPSM3, GRID2, HDAC5, HEMK2, HLTF, HOXD8, HSD17B14, ID3, IFT74, IFT81, IL2RB, INMT, IQSEC2, JOSD2,
KALRN, KCNH8, KDM5A, KDM5D, KIAA1210, KIF20B, KIF9, KLHDC9, KLHL12, KLHL30, KRT20, L3MBTL4, LCAT, LIN9, LIPF, LRRC45, LRRC63, MCFD2, MDGA1, MIB2, MLH3, MPHOSPH8, MRPL3, MS4A18, MT1F,
MUC13, MUC5AC, MUC6, MYCN, MYH8, MYLK2, NAT2, NAV2, NBPF20, NETO2, NFKBIL1, NIN, NKX3-1, NLRP12, NME4, NOS1AP, NPAS1, NPY5R, NR1H2, NT5M, ODF2L, OTOF, PALS1, PAX7, PCDH10,
PCDHGB3, PCP4L1, PDGFC, PENK, PGC, PKIG, PLA2G4E, PLCD4, PLCXD3, PLCZ1, PLIN5, PLP1, PNCK, PNLIP, PNRC2, POU4F2, PPFIA1, PPP2R3A, PPP4R4, PRAME, PRECSIT, PSCA, PTH2R, PTP4A1, PUS7L,
RABGAP1L, RASAL3, RB1CC1, RBM11, RCCD1, RERG, RHOBTB1, RHOQ, RLBP1, RNF141, RNF38, RPS6KA2, RRAGA, RSPH3, RYR1, RYR3, SCN4A, SEMA3B, SEMA6A, SERPINI2, SERTAD4, SFSWAP, SHQ1, SLC25A34, SLC2A11,
SLC35B4, SLC45A2, SLC4A2, SLC4A5, SMOX, SMPX, SMUG1, SMYD1, SNX19, SNX22, SNX33, SPAG6, SPOP, SREBF2, SSH1, SSX5, STAT4, SULT1C2, TASOR2, TDRD5, TECTA, TEP1, TFF1, TFF2, TIGD4,
TMCO5A, TMEM127, TMEM132C, TMEM14A, TMEM18, TMEM184C, TMEM202, TMEM64, TMIGD1, TNFRSF11A, TRAM2, TRIM35, TRUB2, TSC2, TSEN15, TSHZ3, TSPAN18, TTBK2, TTC13, TUBGCP6, TUSC3, TYK2, TYRP1, TYW1B, USP27X,
USP31, USP38, USP41P, VILL, VSIG1, VSIG2, WDR47, ZAN, ZBTB40, ZC3H12C, ZCCHC2, ZNF34, ZNF404, ZNF438, ZNF44, ZNF444, ZNF541, ZNF555, ZNF607, ZNF679, ZNF99, ZNFX1, ZP3, ZSCAN18, ZSCAN30,
ZZZ3
